# nrp1

Organism: Homo sapiens
Source: Harmonizome dataset GeneRIF Biological Term Annotations
Set type: biological term
Association: gene-biological term associations from literature-supported statements describing functions of genes
Measurement: association by literature curation

neuropilin 1. This gene encodes one of two neuropilins, which contain specific protein domains which allow them to participate in several different types of signaling pathways that control cell migration. Neuropilins contain a large N-terminal extracellular domain, made up of complement-binding, coagulation factor V/VIII, and meprin domains. These proteins also contains a short membrane-spanning domain and a small cytoplasmic domain. Neuropilins bind many ligands and various types of co-receptors; they affect cell survival, migration, and attraction. Some of the ligands and co-receptors bound by neuropilins are vascular endothelial growth factor (VEGF) and semaphorin family members. Several alternatively spliced transcript variants that encode different protein isoforms have been described for this gene. [provided by RefSeq, Oct 2011] (NCBI Entrez Gene Database, 8829)

Genes (30):
BCAR1, CSNK2A1, EGF, FLT1, HIF1A, ITGAV, ITGB3, KDR, LGALS1, MIR320A, MIR338, MUC5AC, NRP1, NRP2, PLVAP, PLXNA1, PLXNA2, PLXNA3, PTK2, REST, SCG2, SEMA3A, SEMA3F, SHH, SLC39A4,
SP1, TGFB1, TNF, TNFSF11, VEGFA
